Organism: Homo sapiens
Source: Enrichr library BioPlex 2017
Set type: proteins that physically interact with the named protein or belong to its complex
Resource: http://bioplex.hms.harvard.edu/

Genes (20):
- AGGF1 (angiogenic factor with G-patch and FHA domains 1)
- ATF2 (activating transcription factor 2)
- ATF7 (activating transcription factor 7)
- BBS7 (Bardet-Biedl syndrome 7)
- BBX (BBX high mobility group box domain containing)
- CDC23 (cell division cycle 23)
- CROCC (ciliary rootlet coiled-coil, rootletin)
- DOC2A (double C2 domain alpha)
- ESYT1 (extended synaptotagmin 1)
- GOLGB1 (golgin B1)
- KIF14 (kinesin family member 14)
- NBR1 (NBR1 autophagy cargo receptor)
- NPRL3 (NPR3 like, GATOR1 complex subunit)
- OPA1 (OPA1 mitochondrial dynamin like GTPase)
- PHKG2 (phosphorylase kinase catalytic subunit gamma 2)
- RAVER1 (ribonucleoprotein, PTB binding 1)
- SGPP1 (sphingosine-1-phosphate phosphatase 1)
- SNAP23 (synaptosome associated protein 23)
- STX4 (syntaxin 4)
- ZMYM4 (zinc finger MYM-type containing 4)

Gene list: SCGN
